# Gabpb2

Organism: Mus musculus
Source: miEAA, miRTarBase mature

microRNAs (51):
- mmu-miR-105
- mmu-miR-1187
- mmu-miR-1198-5p
- mmu-miR-129-5p
- mmu-miR-150-5p
- mmu-miR-1896
- mmu-miR-1928
- mmu-miR-194-5p
- mmu-miR-1971
- mmu-miR-1981-5p
- mmu-miR-1b-5p
- mmu-miR-212-5p
- mmu-miR-221-3p
- mmu-miR-222-3p
- mmu-miR-24-3p
- mmu-miR-291a-3p
- mmu-miR-294-3p
- mmu-miR-295-3p
- mmu-miR-297a-5p
- mmu-miR-297b-5p
- mmu-miR-297c-5p
- mmu-miR-302a-3p
- mmu-miR-302b-3p
- mmu-miR-302d-3p
- mmu-miR-3087-3p
- mmu-miR-3110-5p
- mmu-miR-329-3p
- mmu-miR-3470b
- mmu-miR-362-3p
- mmu-miR-466a-5p
- mmu-miR-466b-3p
- mmu-miR-466c-3p
- mmu-miR-466d-5p
- mmu-miR-466e-5p
- mmu-miR-466f-3p
- mmu-miR-466i-3p
- mmu-miR-466i-5p
- mmu-miR-466k
- mmu-miR-466l-5p
- mmu-miR-466m-3p
- mmu-miR-466o-3p
- mmu-miR-466p-3p
- mmu-miR-466p-5p
- mmu-miR-467f
- mmu-miR-5098
- mmu-miR-511-3p
- mmu-miR-5125
- mmu-miR-5127
- mmu-miR-532-5p
- mmu-miR-541-5p
- mmu-miR-692
